# arachidonate metabolic process

Organism: Caenorhabditis elegans
Source: Gene Ontology annotations
Aspect: biological process
Evidence codes: IBA biological aspect of ancestor

The chemical reactions and pathways involving arachidonic acid, a straight chain fatty acid with 20 carbon atoms and four double bonds per molecule. Arachidonic acid is the all-Z-(5,8,11,14)-isomer.

Genes annotated directly (2):
- ipla-6 (PNPLA domain-containing protein): involved in, IBA
- dagl-2 (sn-1-specific diacylglycerol lipase): involved in, IBA

Identifier: GO:0019369
Synonyms: arachidonic acid metabolic process; arachidonic acid metabolism
Parent terms: is a long-chain fatty acid metabolic process; is a icosanoid metabolic process; is a unsaturated fatty acid metabolic process; is a olefinic compound metabolic process
